CBX2
Homo sapiens, miEAA, TransmiR Transcription factors precursor

microRNAs (5):
- hsa-mir-3648-2
- hsa-mir-4485
- hsa-mir-10396a
- hsa-mir-503
- hsa-mir-424
